Organism: Caenorhabditis elegans
Source: Gene Ontology annotations
Aspect: biological process
Evidence codes: IBA biological aspect of ancestor; IEA electronic annotation

Genes annotated directly (5):
- R07E5.7: involved in, IEA; IBA
- rbc-1 (RAVE complex protein Rav1 C-terminal domain-containing protein): involved in, IBA
- F09E5.11 (Transmembrane protein 199): involved in, IEA
- R07E5.19: involved in, IEA; IBA
- F02E9.1: involved in, IEA

GO term: vacuolar proton-transporting V-type ATPase complex assembly
The aggregation, arrangement and bonding together of a vacuolar proton-transporting V-type ATPase complex, proton-transporting two-sector ATPase complex that couples ATP hydrolysis to the transport of protons across the vacuolar membrane.
Identifier: GO:0070072
Parent terms: is a proton-transporting V-type ATPase complex assembly
